Set: Cellular response to heat stress
Species: Homo sapiens
Database: Harmonizome dataset Reactome Pathways 2014
Description: Any process that results in a change in state or activity of a cell (in terms of movement, secretion, enzyme production, gene expression, etc.) as a result of a heat stimulus, a temperature stimulus above the optimal temperature for that organism. (Gene Ontology, GO_0034605)
Link: http://www.reactome.org/PathwayBrowser/#/R-HSA-3371556
Set type: pathway

Genes (50):
MAPK1 ATR CCAR2 GML CAMK2G MAPKAPK2 CRYBA4 HSPA1B CAMK2D EP300 HSP90AA1 VCP MTOR FKBP4 DNAJB1 HSPA2 HSP90AB1 HSPH1 PTGES3 CREBBP CAMK2B HDAC6 RPA3 DNAJB6 RLN1
HSPA8 HSF1 HSPA1L MAPK3 DEDD2 RPA2 YWHAE RPS19BP1 SERPINH1 MLST8 MRPL18 HSPA1A ATM COL4A6 HSPA6 HSBP1 RPA1 CAMK2A TNFRSF21 RPTOR EEF1A1 AKT1S1 SIRT1 UBB GSK3B
